TG(20:5(5Z,8Z,11Z,14Z,17Z)/22:1(13Z)/22:5(7Z,10Z,13Z,16Z,19Z))
Homo sapiens, Harmonizome dataset HMDB Metabolites of Enzymes

Link: http://www.hmdb.ca/metabolites/HMDB55738
Set type: metabolite
Association: protein-metabolite associations by manual literature curation
Measurement: association by literature curation

Genes (34):
- LIPE (lipase E, hormone sensitive type)
- PNPLA4 (patatin like domain 4, phospholipase and triacylglycerol lipase)
- CETP (cholesteryl ester transfer protein)
- APOE (apolipoprotein E)
- LPL (lipoprotein lipase)
- MOGAT2 (monoacylglycerol O-acyltransferase 2)
- CPT1B (carnitine palmitoyltransferase 1B)
- CEL (carboxyl ester lipase)
- MGLL (monoglyceride lipase)
- APOC3 (apolipoprotein C3)
- APOA4 (apolipoprotein A4)
- MOGAT3 (monoacylglycerol O-acyltransferase 3)
- CPT1A (carnitine palmitoyltransferase 1A)
- APOB (apolipoprotein B)
- MOGAT1 (monoacylglycerol O-acyltransferase 1)
- PNLIPRP1 (pancreatic lipase related protein 1)
- LIPF (lipase F, gastric type)
- PLB1 (phospholipase B1)
- CD36 (CD36 molecule (CD36 blood group))
- DGAT1 (diacylglycerol O-acyltransferase 1)
- SLC27A1 (solute carrier family 27 member 1)
- CPT2 (carnitine palmitoyltransferase 2)
- APOA1 (apolipoprotein A1)
- MTTP (microsomal triglyceride transfer protein)
- PNPLA3 (patatin like domain 3, 1-acylglycerol-3-phosphate O-acyltransferase)
- PNLIP (pancreatic lipase)
- LIPG (lipase G, endothelial type)
- CES1 (carboxylesterase 1)
- PNLIPRP2 (pancreatic lipase related protein 2 (gene/pseudogene))
- DGAT2 (diacylglycerol O-acyltransferase 2)
- LIPA (lipase A, lysosomal acid type)
- P4HB (prolyl 4-hydroxylase subunit beta)
- LIPC (lipase C, hepatic type)
- APOA5 (apolipoprotein A5)
